# WAY-601665

Organism: Homo sapiens
Source: Probes & Drugs

Targets (29):
- ALDH1A1 (aldehyde dehydrogenase 1 family member A1): biochemical pActivity 4.8
- ALOX12 (arachidonate 12-lipoxygenase, 12S type): biochemical pActivity 4.75
- ALOX15 (arachidonate 15-lipoxygenase): biochemical pActivity 5.7
- AMPC: biochemical pActivity 4.55
- BCL2A1 (BCL2 related protein A1): biochemical pActivity 6.44
- BLM (BLM RecQ like helicase): biochemical pActivity 4.85
- BRCA1 (BRCA1 DNA repair associated): biochemical pActivity 5.1
- CASP1 (caspase 1): biochemical pActivity 4.5
- CASP7 (caspase 7): biochemical pActivity 4.8
- FBXO3 (F-box protein 3): biochemical pActivity 5.15
- FFP: biochemical pActivity 4.45
- HPGD (15-hydroxyprostaglandin dehydrogenase): biochemical pActivity 4.85
- HSD17B10 (hydroxysteroid 17-beta dehydrogenase 10): biochemical pActivity 5.5
- KDM4E (lysine demethylase 4E): biochemical pActivity 4.65
- KMT2A (lysine methyltransferase 2A): biochemical pActivity 5.42
- L3MBTL1 (L3MBTL histone methyl-lysine binding protein 1): biochemical pActivity 5.0
- LEF: biochemical pActivity 4.9
- LMNA (lamin A/C): biochemical pActivity 5.15
- MAPT (microtubule associated protein tau): biochemical pActivity 5.1
- MEN1 (menin 1): biochemical pActivity 5.42
- PKM (pyruvate kinase M1/2): biochemical pActivity 4.8
- POLB (DNA polymerase beta): biochemical pActivity 5.6
- PTPN7 (protein tyrosine phosphatase non-receptor type 7): biochemical pActivity 5.94
- RECQL (RecQ like helicase): biochemical pActivity 5.4
- TDP1 (tyrosyl-DNA phosphodiesterase 1): biochemical pActivity 5.85
- TGR: biochemical pActivity 6.15
- THRB (thyroid hormone receptor beta): biochemical pActivity 4.9
- UBE2N (ubiquitin conjugating enzyme E2 N): biochemical pActivity 5.24
- USP2 (ubiquitin specific peptidase 2): biochemical pActivity 5.0
